Organism: Homo sapiens
Source: miEAA, miRWalk Pathways mature

microRNAs (12):
hsa-let-7a-5p, hsa-miR-124-3p, hsa-miR-125b-5p, hsa-miR-186-5p, hsa-miR-193b-3p, hsa-miR-331-3p, hsa-miR-335-5p, hsa-miR-346, hsa-miR-423-3p, hsa-miR-615-3p, hsa-miR-92a-3p, hsa-miR-940

microRNA set: hsa00460 Cyanoamino acid metabolism
